dioxygenase activity
Canis lupus familiaris, Gene Ontology annotations

Catalysis of the incorporation of both atoms of molecular oxygen (O2) into the substrate.

Identifier: GO:0051213
Parent terms: is a oxidoreductase activity
Child terms with annotated genes: oxidoreductase activity, acting on single donors with incorporation of molecular oxygen, incorporation of two atoms of oxygen (24); 2-oxoglutarate-dependent dioxygenase activity (68)
Aspect: molecular function
Evidence codes: IEA electronic annotation

Genes annotated directly (1):
- ALKBH3 (alkB homolog 3, alpha-ketoglutarate dependent dioxygenase): enables, IEA

Further genes annotated to more specific terms (91):
- A0A8I3P8X6
- ADI1 (acireductone dioxygenase 1)
- ADO (2-aminoethanethiol dioxygenase)
- ALKBH1 (alkB homolog 1, histone H2A dioxygenase)
- ALKBH2 (alkB homolog 2, alpha-ketoglutarate dependent dioxygenase)
- ALKBH4 (alkB homolog 4, lysine demethylase)
- ALKBH5 (alkB homolog 5, RNA demethylase)
- ALKBH6 (alkB homolog 6)
- ALKBH7 (alkB homolog 7)
- ALKBH8 (alkB homolog 8, tRNA methyltransferase)
- ALOX12 (arachidonate 12-lipoxygenase, 12S type)
- ALOX12B (arachidonate 12-lipoxygenase, 12R type)
- ALOX15 (arachidonate 15-lipoxygenase)
- ALOX15B (arachidonate 15-lipoxygenase type B)
- ALOX5 (arachidonate 5-lipoxygenase)
- ALOXE3 (arachidonate lipoxygenase 3)
- ASPH (aspartate beta-hydroxylase)
- BBOX1 (gamma-butyrobetaine hydroxylase 1)
- BCO1 (beta-carotene oxygenase 1)
- BCO2 (beta-carotene oxygenase 2)
- CDO1 (cysteine dioxygenase type 1)
- EGLN1 (egl-9 family hypoxia inducible factor 1)
- EGLN2 (egl-9 family hypoxia inducible factor 2)
- EGLN3 (egl-9 family hypoxia inducible factor 3)
- ETHE1 (ETHE1 persulfide dioxygenase)
- FTO (FTO alpha-ketoglutarate dependent dioxygenase)
- HAAO (3-hydroxyanthranilate 3,4-dioxygenase)
- HGD (homogentisate 1,2-dioxygenase)
- HIF1AN (hypoxia inducible factor 1 subunit alpha inhibitor)
- HPD (4-hydroxyphenylpyruvate dioxygenase)
- HPDL (4-hydroxyphenylpyruvate dioxygenase like)
- HR (HR lysine demethylase and nuclear receptor corepressor)
- HSPBAP1 (HSPB1 associated protein 1)
- IDO1 (indoleamine 2,3-dioxygenase 1)
- IDO2 (indoleamine 2,3-dioxygenase 2)
- JMJD4 (jumonji domain containing 4)
- JMJD6 (jumonji domain containing 6, arginine demethylase and lysine hydroxylase)
- JMJD7 (jumonji domain containing 7)
- KDM1A (lysine demethylase 1A)
- KDM2A (lysine demethylase 2A)
- KDM2B (lysine demethylase 2B)
- KDM3A (lysine demethylase 3A)
- KDM3B (lysine demethylase 3B)
- KDM4A (lysine demethylase 4A)
- KDM4B (lysine demethylase 4B)
- KDM4C (lysine demethylase 4C)
- KDM5A (lysine demethylase 5A)
- KDM5B (lysine demethylase 5B)
- KDM5C (lysine demethylase 5C)
- KDM5D (lysine (K)-specific demethylase 5D)
- KDM6A (lysine demethylase 6A)
- KDM6B (lysine demethylase 6B)
- KDM7A (lysine demethylase 7A)
- KDM8 (lysine demethylase 8)
- LOC119871841 (polyunsaturated fatty acid (12S)/(13S)-lipoxygenase, epidermal-type-like)
- METTL3 (methyltransferase 3, N6-adenosine-methyltransferase complex catalytic subunit)
- METTL4 (methyltransferase 4, N6-adenosine)
- OGFOD1 (2-oxoglutarate and iron dependent oxygenase domain containing 1)
- OGFOD2 (2-oxoglutarate and iron dependent oxygenase domain containing 2)
- OGFOD3 (2-oxoglutarate and iron dependent oxygenase domain containing 3)
- P3H1 (prolyl 3-hydroxylase 1)
- P3H2 (prolyl 3-hydroxylase 2)
- P3H3 (prolyl 3-hydroxylase 3)
- P4HA1 (prolyl 4-hydroxylase subunit alpha 1)
- P4HA2 (prolyl 4-hydroxylase subunit alpha 2)
- P4HA3 (prolyl 4-hydroxylase subunit alpha 3)
- P4HB (prolyl 4-hydroxylase subunit beta)
- P4HTM (prolyl 4-hydroxylase, transmembrane)
- PHF2 (PHD finger protein 2)
- PHF8 (PHD finger protein 8)
- PHYH
- PHYHD1 (phytanoyl-CoA dioxygenase domain containing 1)
- PIR (pirin)
- PLOD1 (procollagen-lysine,2-oxoglutarate 5-dioxygenase 1)
- PLOD2 (procollagen-lysine,2-oxoglutarate 5-dioxygenase 2)
- PLOD3 (procollagen-lysine,2-oxoglutarate 5-dioxygenase 3)
- PTGS1 (prostaglandin-endoperoxide synthase 1)
- PTGS2 (prostaglandin-endoperoxide synthase 2)
- RAD23A (RAD23 homolog A, nucleotide excision repair protein)
- RAD23B (RAD23 homolog B, nucleotide excision repair protein)
- RIOX1 (ribosomal oxygenase 1)
- RIOX2 (ribosomal oxygenase 2)
- RPE65 (retinoid isomerohydrolase RPE65)
- RSBN1 (round spermatid basic protein 1)
- TDO2 (tryptophan 2,3-dioxygenase)
- TET1 (tet methylcytosine dioxygenase 1)
- TET2 (tet methylcytosine dioxygenase 2)
- TET3 (tet methylcytosine dioxygenase 3)
- TMLHE (trimethyllysine hydroxylase, epsilon)
- TYW5 (tRNA-yW synthesizing protein 5)
- UTY (tetratricopeptide repeat protein)
